# spermatogenic failure 32

Organism: Rattus norvegicus
Source: Rat Genome Database disease ontology annotations
Evidence codes: ISO sequence orthology

A spermatogenic failure characterized by nonobstructive azoospermia, absence of spermatogenic cells and a Sertoli cell-only phenotype in testes that has material basis in heterozygous mutation in the SOHLH1 gene on chromosome 9q34.3.

Genes annotated directly (1):
- Sohlh1 (spermatogenesis and oogenesis specific basic helix-loop-helix 1): ISO from OMIM; ISO from ClinVar PMID:25741868

Identifier: DOID:0111925
Synonyms: SPGF32
Parent terms: is a autosomal dominant disease; is a spermatogenic failure
